Organism: Homo sapiens
Source: Enrichr library Rummagene transcription factors
Set type: gene sets mined from supplementary tables of open-access papers
Resource: https://rummagene.com/

Genes (23):
LASP1, ABCA1, TIAL1, SH3PXD2A, THBS3, LIPA, EDA2R, TAS2R40, IGFBP4, SRP68, BST1, HAPLN3, P4HB, JAK1, OR51B6, TLR2, ORC1, ACTA2, TCF21, IQSEC3, SCML4, CHTOP, ZFP36L2

Set: PMC10363146-41598 2023 38681 MOESM1 ESM.pdf-439-GLI3 GLI3
Study: PMC10363146
